positive regulation of hematopoietic stem cell differentiation
Sus scrofa, Gene Ontology annotations

Any process that activates or increases the frequency, rate or extent of hematopoietic stem cell differentiation.

Identifier: GO:1902038
Synonyms: positive regulation of haematopoietic stem cell differentiation; positive regulation of haemopoietic stem cell differentiation; positive regulation of hemopoietic stem cell differentiation; up regulation of haematopoietic stem cell differentiation; up regulation of haemopoietic stem cell differentiation; up regulation of hematopoietic stem cell differentiation
Parent terms: is a positive regulation of hematopoietic progenitor cell differentiation; is a regulation of hematopoietic stem cell differentiation; is a positive regulation of stem cell differentiation
Regulates: positively regulates hematopoietic stem cell differentiation
Aspect: biological process
Evidence codes: IEA electronic annotation

Genes annotated directly (1):
- FOXC1 (forkhead box C1): involved in, IEA
